MZ in rostral midinferior temporal cortex (area 36)
Homo sapiens, Harmonizome dataset Allen Brain Atlas Prenatal Human Brain Tissue Gene Expression Profiles

Set type: tissue
Association: gene-tissue associations by differential expression of gene across tissues
Measurement: gene expression by microarray

High expression (1639):
LINC00847, PGBD3, GPAM, MAPK12, HYOU1, BOLA2, GYS2, OPN5, SIGLEC9, CDRT4, TTLL10, PLCXD2, BEST2, TMEM258, TRIM64B, TFE3, NAA10, LOC154761, ZNF670, LINC03122, PLEKHG5, PRKG2, BLOC1S1, SYT16, PLBD2,
TOMM22, CAMLG, CATSPERG, MPP2, FAM168B, PADI6, CCDC86, PLEKHA3, ETV3, F2RL3, KLHL4, NDUFB11, PGLS, GID8, DANCR, LZIC, MYO1D, NBEAL1, EPHX4, ANG, CEACAM1, WDR44, KNG1, C12orf57, LOC645769,
ANKRD40, ERCC4, PDX1, CDC14C, SEPTIN6, BCL9, TEN1, DDT, TMEM82, DLL4, ZDHHC3, MRPL30, LOC729313, VIPR1, AK9, ACP3, GALNT6, ZNF441, USP26, TNFSF8, FUT3, BCORP1, TAF8, GATB, DSG1,
ATF7IP2, NAG18, C19orf53, WT1-AS, CDX1, TRAPPC2, AQP4-AS1, TULP2, AKT3, TINAG, ABCG1, ACACA, ARHGAP42, LOC401098, NCCRP1, TLR9, C1orf21, MGC15885, CPO, ANKRD36C, ABCA8, R3HDM4, IL7R, RHPN2, ZNF33B,
SMIM12, CPSF4, AADACL4, SPMAP1, PRRG3, OVOL3, PTPRCAP, OR1L4, CPA6, LSM7, PKD2L1, PTRHD1, TIMM8A, RNF181, TRIM65, BTBD8, RASSF1, NACA, ZNF630, SLC39A10, ASCC2, TMEM95, TRAPPC13, SLC49A4, SLC25A42,
FLJ38576, OR10P1, AGO4, FKBPL, FOXR2, ZNF202, LILRA6, LINC00588, LOXHD1, LOC100130700, LMOD3, WFDC8, MCUR1, H2BC18, SERPINA1, ANKRD34A, ILF3-DT, RRM2B, DHTKD1, DYTN, SPHK2, ASCL1, SULT2B1, CNDP1, B4GALNT2,
LINC00896, AADACL3, RNMT, STK31, RNASE9, ALPI, KIAA0087, UBTFL1, GLI4, SLFN12L, BCAP29, SNORD81, USP17L25, GIGYF1, IL17RE, CTAG2, PDE3A, SPIRE1, RPS9, CEP85L, SLC19A3, ERVMER34-1, ANKRD33B, SNX12, NOPCHAP1,
UQCRHP2, MTMR4, CEP57, MOSPD1, TMEM101, CACNA1F, CKAP4, MUC16, DISP3, ICOS, FDXACB1, TCP11L1, COX6A1, FERMT2, LCE1A, ZNF766, PDK1, FGF23, VNN1, DEFB132, MIR663AHG, ZFP82, SLCO6A1, ENTR1P2, HERC3,
PEDS1-UBE2V1, TEX35, FAM13A, GID4, RCC1, CTAGE15, IFNLR1, RNF44, TUBB1, DDX11L2, SLC22A1, UCHL3, CRCP, YWHAE, PCDH11Y, ZNF844, OR8U3, VMAC, C12orf75, ZNF347, RAB9A, ZNF600, DDX52, SMG1P5, TRIT1,
ABCB8, KRTAP9-3, HHLA1, VCF2, GNRHR, LALBA, TIGD3, NDUFAF7, CHMP3, C11orf71, ZFP14, CCDC61, ZNF322P1, ALX1, CSF3R, CEP290, FASTKD2, BRK1, C10orf55, ZNF624, SSH2, PAX9, ZNF35, ZDHHC20, FABP7,
CISD2, MGC39545, AGGF1, SNTG1, CLPX, KIF16B, NKAPD1, PIWIL3, AADAC, VSIG2, KCNJ14, PHEX, EPHA3, SNRPD2, SPATA31E1, ABCA12, CNTNAP3P2, SSR4, MRPS10, TIMM17B, KCNJ15, PUM3, SPMIP8, ORC5, RUFY3,
KCNT1, LOC646719, FBXW10B, NAGPA, SLC25A16, MRPL45, ZBTB22, ZFP62, PARD6G-AS1, PREX1, CAMK4, NDUFAF2, ACSM2B, CRACR2B, SLAMF9, CDKL3, LY6D, MMP1, HEBP2, P2RY6, MCEMP1, SPTA1, MRPL37, CILK1, PCDHGB5,
BLOC1S6, ITPRIP, SULT1C3, PCYT1A, RREB1, LOC100130938, NDUFS5P2, SLMAP, SRGAP2, SMIM8, LOC100131785, POLD4, ST7L, TTN, LOC642943, TBC1D26, C9orf152, LOC342541, ADAM17, RGP1, KRTAP19-4, CNTD1, UBE2Q2P1, WAC-AS1, GPHA2,
ZNF776, PLEKHH1, LRP5L, CFHR1, TEX12, GSR, CWC15, RABAC1, RPL23AP53, GLTP, RAP2B, CLDN8, CBFA2T3, NLGN3, ZNF665, GRK4, PDCD2, MICAL3, OSBPL8, GSDMB, DPT, SLC26A4, DNAJC15, YWHAEP5, ZNF846,
ZNF501, DNAJC17, B3GALT6, PIK3C2B, CDKL4, PPP2R5E, ZNF552, KRTAP13-4, OR1I1, SERPINA3, MRPL48, ZNF778, LOC100130691, LOC647030, EPN3, PIRT, CACNG5, KRTAP19-1, GARIN1B, NEAT1, GAMT, FAM180A, KLHL28, CCSER2, POLB,
EXOSC1, WDR43, MAFF, SPO11, KCNE4, TAF10, FBXO40, TPD52L2, RNF180, SIDT2, ZSWIM5, DND1P1, SLURP1, OR4K2, RASA4CP, OR9Q1, ZNF227, BPNT2, PCDH11X, TXN2, STK36, OR5T2, WDR55, APOL2, HEXIM2,
HOGA1, GPX1P1, PCDHB12, DCP2, ENTR1, ETV2, NMRK1, SLC25A21-AS1, HMGA1, ATP6V1F, PLA2G2C, NOCT, LOC90784, TIPARP, TSPAN32, ZNF695, LTB4R, MLX, ZNF791, SMG1P2, ARHGEF15, NXPE1, PLEK2, DEFA3, HDGF,
MPEG1, TAS2R46, GLB1L3, IFT80, CROCCP2, JAK2, REX1BD, ZNF135, SCARA5, KRT79, CYB5R2, STRBP, POLR2F, MED13, VWDE, ADAM28, FN1, OR13F1, CROCC, LINC01096, GAS5, ADAM21, LOC389199, SIX1, SNRPD2P1,
ATF2, GRK7, YTHDC2, PRRX2, SUN5, DDX10, SURF1, MAP4K5, YY2, TAB2, RAB39A, CCDC126, JMJD4, LYRM4, CMTM2, SLC5A4, FAU, TAS2R43, TDRP, MEOX1, BCL2L2, PEX26, GPATCH11, TRIML2, GGT8P,
ERBB4, PAM16, CCL13, DBNL, HPSE2, APOBEC3H, ADCK1, MYOC, HOXA7, CEP95, FOXN2, FLJ36848, ZNF594, ZNF579, CCDC149, MDP1, POLM, NPAS1, CH25H, SMA4, COX6A2, SOCS4, INTS13, LRRC37A6P, NNT,
NEK6, SOS1, MAGEE2, GPR21, TAL2, DYDC1, KIAA0753, MUC17, MPP4, PRDM1, OR8K1, ZNF597, RC3H1, HECTD3, RPL21P44, ANKRD19P, OR14C36, OLR1, PINLYP, CPS1, FAM3D, LINC02880, ZSCAN16, ZNF765, CYP4F8,
NANP, RAPH1, DDX50, ZNF445, RAB24, FAM151A, ANHX, TGM6, MIR646HG, NATD1, F5, SYS1, DNASE1, OR2AK2, PLAA, CSAD, FGL2, DAZ1, MEAF6, GPR52, SLC26A7, KRTAP10-10, LPCAT4, RGL1, LCE1D,
ZNF354B, OSTN, MRPL36, PHF20L1, SLC5A1, FBXL9P, KNCN, PUM2, TSPAN10, TAF4, IQSEC1, NOL10, TMOD2, SLC47A1, OR10Q1, LCE3B, FLNC, OR4A16, POLR1D, KRT6C, TNNI1, IFT81, TPGS1, ADI1, ZBTB9,
IGF2BP2, ABCA10, TMCO2, FOXD2, CCDC122, CFHR3, PLG, CD70, NSA2, CCR6, GALNS, TSPO, LINC02907, PSMB2, SLC33A1, OSMR, GFER, BAIAP2L1, COL8A1, ITCH, HELZ2, FBXL4, CD27, CERS6, MNMIP1,
XTBD1, FAM107B, ZNF638, CD4, PRSS56, HERC2P2, PPP6C, LINC02914, ZNF843, IQCJ, SSR4P1, ARMCX6, SLC35E4, SCHIP1, SAXO1, STC1, SNHG12, SMIM19, SLC45A3, GUCY2GP, IL5, SPACA3, ANO7, ZNF138, SMAD4,
DKFZP434F142, OR4P4, SLC16A10, COMMD6, PANX2, MICOS13, PRR21, SLC25A2, PCBP1-AS1, RFFL, BRWD1, RASA2, ZNF573, HES2, DOCK7, LTO1, GNG13, GOSR2, PCDH18, ATP5F1C, KLF17P1, TAF1D, PNPLA8, NFIL3, LOC728739,
MRPS35, LOC283588, RBX1, ALOX12B, APOL5, EIF3J, GRID2IP, H19, WDR20, NME1, HLA-DQB2, BBS7, SPATA3, GJB2, TMEM40, LOC100128361, SSR3, RGS12, MRM1, GABRQ, YIF1B, C1QL3, CD3G, LOC100132658, F8,
NDUFB9, ZNF473, GRAP2, MRGPRF, TMEM105, CST6, SLC13A3, BRI3, PARP10, BCL2L11, CCDC186, TAF4B, CDV3, MAN1A2, ITGA5, MAP3K11, PAX7, SH3RF3-AS1, NPM3, NAA16, ANKRD36BP1, ZNF41, PRH1, LPGAT1, WDR97,
AVP, COL23A1, CCDC69, QTMAN, IL22RA1, LINC00654, TOGARAM2, ST3GAL6, LOC653602, SCML1, MIDN, FGD2, POU5F2, PRF1, ATP5MF, ARMC10P1, RNF168, BTF3L4, SS18L2, ZC3H13, GKN2, LUC7L, MUC1, BBLN, GRIP2,
LOC441666, CD300E, CERS3, ZNF800, OR2T34, ZBED11, GPALPP1, PMS2P10, RNF38, ZDHHC18, TAS2R31, KPLCE, USP46, TAS2R50, AFG1L, CD7, CYTOR, CWC22, THG1L, USP22, TP63, IQCF6, PPM1L, ATP11C, AKR1C6P,
IGBP1, FHIP2A, C1orf54, RNPC3, SLC12A8, GALE, ZNF731P, UGGT1, N4BP1, RFX7, MDN1, LGALS8-AS1, DLG2, SULT1E1, STEEP1, KCNQ1, FCAMR, RIF1, SF1, DENND3, TIMD4, HOXC5, UGT2A3, RPS14, GTPBP4,
ZFP41, MCCD1, ALOX15, ZNF732, XYLT1, SLC26A9, LIN7A, CD1A, METTL21A, ELMOD3, MIER1, SRY, LEMD3, ARL9, ZNF71, GFRA4, THSD7B, SLC25A31, REDIC1, SH3BP5L, WDR48, MYO19, EIF2B3, RNF152, PTPRD,
TREM1, CACNA1A, SLC22A6, ZNF683, DNAAF11, TTLL7, XIST, ZKSCAN2, RPS26P11, AMMECR1L, CFH, IL2RG, FOXS1, TAF13, PYY, ALG13, VESTAR, NLE1, ACADL, UBXN1, CRMA, TTC3, PDCD10, CEP97, IFTAP,
ZNF33A, SET, ZBED2, LMBRD2, MOGAT2, ORMDL3, TCF12, LLGL1, RSRC1, MYH11, SGCA, APRT, FAM220A, HPD, DNASE1L3, LINC00421, ADGRF2P, SIRPG, P3H3, EP400, PMS2P4, FRS2, OIT3, PCDHGA8, LINC02873,
UBN2, SNHG29, MPZL2, SLC25A6, SYCP2L, ZNF787, NOP58, OR51G1, EZH1, FNBP1, ZCCHC10, ITGAM, ZNF10, TMEM139, GALNT8, ASPN, WASH2P, RNF19A, SLC16A3, CCDC91, EEF1E1, MARVELD3, PHF14, PPFIA2, CAPRIN2,
SLC71A3P, RAB2A, CYP2B7P, NICOL1, FSAF1, MRPS5, SF3B5, NCK2, NSMAF, LOC100289230, CCDC154, LIMS3, MAPDA, MST1L, PPP4R2, SLC50A1, GMFG, NHLRC2, CRYBA4, DCLK2, RNF11, ZFYVE26, PLA2G4E, MRGPRX1, DEFA4,
RALGAPB, DOK2, SLC22A12, CHRNA10, FAM13A-AS1, HEXA-AS1, OR10A5, OGN, OR6K2, CAB39, LOC100129484, EPB41L5, ATP5MC2, FLJ37201, SETD9, SLC7A1, CD8A, TXLNGY, CSDE1, MYRIP, DPYD, PLXNA4, PPTC7, ITGBL1, ERCC6L2-AS1,
LOC100129291, DUOX1, POLR3A, OR12D3, CDKN2B, RPS5, LGSN, PPIAL4A, HDGFL3, OR8B8, SYNJ2BP, TBX3, MIR137HG, KRTAP19-5, SLC52A1, LOC100190986, SRP19, TMC1, EIF1AY, LCE2B, SYT14, RANBP9, PAPOLA, PMEL, CHMP4C,
SETD2, KBTBD3, ZNF644, CARD6, RLN3, HAX1, KRTAP9-8, IMPG1, C21orf91, SLCO5A1, GTF2H1, CEMIP2, CAMSAP1, LINC00115, KRT16P2, TMEM183A, SNTG2, CENATAC, SMUG1, NLGN4Y, THOC1, OR5M9, UTP14A, HCN2, FGFR1OP2,
PLAGL1, ZNF526, MGC24103, GRAMD1B, CCL25, TTLL8, CDA, GALR3, TMEM88, PPIAP26, PDE3B, CCNB1IP1, CAGE1, TMEM209, LYLDT1, COX5B, ATP4A, SARNP, CD151, TMEM125, RPL3L, LINC01549, LOC100289026, KRTAP21-2, THAP5,
ZNF233, RAB25, ADAM20, CCDC117, YJU2B, RAB28, PPM1F, COPS6, FUT7, AP3S1, TGFBR2, CASP5, DLEC1, MFAP3, KCNMB1, TGS1, LOC100287430, ITGA4, SLC8A1, USHBP1, KRTAP5-11, TP53TG3, C22orf31, HCAR1, LINC00310,
CAPN8, ZNF587, ERN2, COL14A1, GPR19, ATXN3L, LIF, MUC20, FLACC1, FAM178B, CEP164, MYH1, INO80D, LCE1B, GZMK, MORC3, DIRC1, UBAC2-AS1, ZDHHC17, KLC2, MCCC1, ZNF354A, PIGS, FAM157A, CCDC9B,
ILF2, PPP4R1L, ELK1, AOC1, PFDN5, SLC4A5, LONRF1, LOC727820, P2RY14, CP, ZNF845, ABCB7, LY6G6E, KRTAP13-2, PPP1R27, SEPTIN7P2, LARP4, SLC2A14, BZW2, SCGB3A1, GTPBP3, TNN, SNX29, NOAZFP, GNA13,
ZNF750, LOC100288788, SDAD1, GNAT2, GCNA, GPR137C, GUSBP1, MS4A6E, IAH1, UGDH, ZNF280A, OR2AG1, PROK2, VPS11, FOXF2, LY6K, CAPS, OMD, CRPPA, DKKL1, LOC730098, U2SURP, DDX10P2, CYP1B1, PTGDR,
HHIPL1, C8G, HMGN3-AS1, STATH, SARDH, PTBP3, DYM, MYL11, HNRNPL, LARP1B, FOXI1, RPL13A, NECAB3, SMIM11, LOC100288908, PCDHB19P, LOC653513, MRRF, IVL, MED21, TFAP2E, CNGB1, PRPF40A, FLT4, KLF10,
LOC401357, LRRC43, OR4C16, PDSS2, GNPNAT1, ZDHHC8, TEX36-AS1, WASHC3, KRTAP8-1, NEURL2, IFT20, ZNF532, EMP1, FLOT2, DLX4, TBCB, UBXN2A, DDX6, MRGPRE, ZNF681, HSPA6, BRDT, TMSB4Y, PHF6, CUTALP,
DSC1, LRRC7, PUS3, IGF2BP3, ADAM30, ARFGAP1, IL22RA2, DUS1L, HAPSTR1, KLRG1, KLK1, VWA5B2, MYL7, AKAP5, OR5K3, SLC35B4, ITGA2B, TDG, MARCHF4, KLHL33, EEF1B2, KRTAP17-1, NCOA3, XRN2, MACC1,
ZNF493, SPIN2B, NUMBL, EXOC5, SRPK1, SP100, OASL, CMTM4, NOL8, ZNF292, TNFRSF17, ADAM12, OLFML1, SF3A3, PLVAP, POLR1F, FAM174C, BDP1, F7, ASB9, IDI1, SEC16B, PCDHGA9, SPATA31H1, ZBED8L,
GNA15, SHISA5, CMPK2, C3orf36, JMJD7-PLA2G4B, CCDC14, RPP21, LRRC8D, ZBTB8A, SMPD5, DUOXA1, L3MBTL3, TASOR2, KLHDC7B, FAM47B, BCDIN3D, PRRX1, LOC344593, ZMAT2, RAB7A, LRRC75A, STYXL2, RNASE2, LZTS1, STEAP4,
AGBL3, CD163, LOC100128979, LOC727983, ITIH6, IP6K1, ZBTB6, SLC45A2, KCNJ3, PAK1, ZNF862, TMUB1, CPZ, TIFAB, VGF, TAF1B, NID2, TDRD7, CASR, DYNLT2, IGF2-AS, SYNPO, DAZL, GREB1L, RAB11FIP5,
CEP170, CCDC81, DAAM2, CLEC2D, PELP1, CACUL1, YIPF7, AMTN, DLL3, SPPL2C, ZNF839, LOC155060, SLC4A7, ATP13A3, LACC1, UBA7, LINC01341, PFKM, ARHGEF5, PLA2G10, SRD5A1, DBF4B, KRABD5, CERK, HOXC6,
COL1A1, KMT2E, MAGEA9, FBXO31, H1-6, KLK3, ADCK5, HOXA4, HCG9, SLC14A2, RPS6KL1, VWA2, FCF1, SERPINB10, TM4SF18, RAB11FIP1, GAPDHS, AP2A1, KRTAP10-9, CYP3A5, GOSR1, ASMT, AQP9, DSP, CA5B,
MAP1LC3BP1, KBTBD8, TBCK, UQCC5, HSFY1, FOSB, FAM228A, TTI1, CTRL, LRRC39, DEFB114, ALG10, OR8I2, TGM3, CDYL2, ESRRA, ARHGEF7, TMEM181, CD28, PRAMEF7, AIM2, KRTAP4-2, MYBPHL, ARL14EP, SERPINB13,
PRSS53, INHBA, TATDN1, IRX6, ZNF586, RPE, NUDT2, F2R, SPIN2A, HOXB7, CASP4, LYVE1, PDGFRB, CIMIP2B, FGF3, CDC5L, HHATL, SMIM22, USP30, NFKBIB, CEP63, LARS1, RTP3, MRPL43, THBS1,
LSR, TNFRSF6B, CLDN7, SLC37A3, MCTS1, DNAJC24, FXR1, KRABD1, CEP57L1, RPL7, BIN3-IT1, STYX, SEPTIN7P9, ADAM6, CFAP96, TOX4, L1TD1, TOMM6, IQCN, MAP1LC3C, CCL24, UTP23, COPZ2, LINC00305, NDUFA11,
EN2, ANKRD36B, WBP1, HRH4, ZNF518A, PTPRB, MMEL1, ZNF436, CCDC28B, SLCO1B1, OR6B3, CDC42SE1, TAAR8, PIERCE2, INO80B, HHEX, CPLX4, IQSEC3P3, FCER2, CCL14, HERC2P4, DEFB124, AIMP1, OR51M1, PDCD1,
LOC100130856, LOC401021, LILRB2, TMEM187, MGAT4D, RAP1GDS1, FMOD, YPEL1, ALOX5, HFE, NRROS, PTHLH, C6orf120, TRIP4, CDK3, HAUS2, SPDYA, COL3A1, WHR1B, ZNF285, IKZF1, FAM163A, CXCL16, RAB37, LOC728175,
TWIST1, MYPOP, ZSWIM3, AIP, RBM46, ANAPC13, LHFPL6, RMDN1, SETX, SIPA1L3, OR6K3, SUCO, MGP, RFX3, NAMPT, ZNF561, DAPK1, MTERF1, FRYL, LLPH, MRPL33, CFAP418, PRKCSH, PIGC, EBP,
GPR82, TES, SLC6A6, AGRP, SLC11A2, ZNF484, ZNF728, WDR86-AS1, HIKESHI, LOC441601, HSD17B11, SELP, LIPE, RPL17, PROKR1, POLE3, ULK4, RAB5C, SLC39A9, ZNF407, NCR2, PNPLA5, CIAO2B, NBPF11, KRT16,
MEX3D, ITGA8, INPP4A, TWF1, MIR4435-2HG, C2orf80, PAQR6, COX10, G6PC3, PRDX5, EDC4, BLTP1, ADPRM, TICAM2, GLIS3-AS1, HSF2, IER3, ZNF551, SSBP4, RPLP0, RASL11A, SFTPB, SUPT20H, LMX1A, WBP2,
COL1A2, CCDC32, GKN1, NDUFAF5, LOC644662, KRTAP19-7, PRM1, OR10G9, ADAM33, MRPL21, ATP5MJ, ARMC10, PCDHGC4, PEX16, ECM2, NUDC, RASL11B, PSMB7, KCNQ5, HCAR3, KGD4, FERRY3, LOC441268, RAC3, DMRTC2,
RRP15, OR6C76, OGFOD1, SMCO2, LAMP1, SMAP1, PDE8A, EIF5A, VIPR2, ZNF678, GJA9, STAT2, KATNAL1, ALKAL2, STX17, TUB, NUDT14, H2BW2, ARL15, STAU2, NME8, ZNF565, COX6B1, LILRB1, CABP1,
FAM32A, ZNF185, RBFA, FAM131C, LOC100128775, TMEM37, ASH1L, DR1, LUZP2, THRAP3, DTX2P1-UPK3BP1-PMS2P11, LINC02693, FOXRED1, TRIO, HNF1B, KLHL20, BPIFA3, FAM227B, SRD5A3, HYKK, AMH, DMTF1, ZNF582, CAMSAP2, ZBTB35,
MRPS24, AGO2, TSLIG2, HDIP1, LOC148709, PTCHD4, RAP2A, BOD1L1, KIF5B, FOXC1, LINC01140, ZNF7, PPBP, KREMEN2, TRHDE, CAVIN2, PLAC8, BATF, KLHL30, DAPP1, ADAM29, MS4A4A, HIVEP2, FGD6, OR5C1,
IL38, EML5, UFC1, TSTD1, DHX57, ARMC2, TMSB4XP8, LOC401242, PHGR1, CPLX1, ZC3HC1, EVI5, GATC, LEPR, SHROOM1, DESI1, CUZD1, SORCS3, OLFML2A, SSR2, CSNK1D, DOK5, PPEF1, PFKFB3, ZNF81,
SNX29P2, EPHA6, RGPD8, NFKB2, PDCL3P4, AFF2, TYRP1, SLC30A6, DLK2, UFM1, DCN, MAP2, EIF2A, AP5M1
